Gene list: intermediate stratum of PSPa
Species: Mus musculus
Database: Enrichr library Allen Brain Atlas
Set type: genes expressed above or below the brain average in a brain structure
Resource: http://www.brain-map.org/

Up-regulated or higher (301):
Aamp Ache Adcyap1 Adgrg1 Adgrg6 Adra2a Alg2 Alk Amhr2 Anapc4 Angel2 Ankrd2 Hap1 Arhgap36 Arl10 Arl6 Armc2 Asb4 Ascl1 Ascl2 Asl Atp13a4 Baiap3 Bdh2 Bex4
Blcap Bmper Brd1 C12ORF10 C16ORF52 C1ORF198 C22ORF23 C3ar1 C4ORF33 C5ORF42 Calb2 Calcr Camsap1 Cartpt Cbx5 Ccdc78 Ccdc82 Ccl24 Cd177 Cd200 Cd81 Cd8b1 Cd99l2 Cdc7 Cdk18
Cdkn2c Chaf1a Chrm5 Clcf1 Cldn12 Clu Cnpy4 Col2a1 Colec11 Coq7 Crybg2 Ctxn2 Daxx Ddx39b Ddx55 Dgka Dlk1 Dock6 Donson Dync2h1 Ece2 Ecel1 Edn3 Efcab9 Eif3m
Entpd1 Epm2aip1 Epo Erp29 Esyt3 Exoc7 Exosc7 Fah Faim2 FAM127C Fam53a Fbxo10 Fbxo17 Fezf1 Fgfr3 Fxyd6 Gabrg1 Gabrp Gabrq Gad1 Gad2 Gal Galns Galr1 Get1
Gnai2 Gpc3 Gpld1 Gpr101 Gpr50 Gpr62 Gps1 Gpx3 Gramd1a Grb10 Gstz1 Gtf2h2 Gtf3c2 Ngb Hc Hcrt Hdac11 Hdac7 Hdc Hip1r Hoxa10 Hspe1 Igf2 Il17f Il27ra
Inpp5f Isl1 Itih3 KIAA0930 KIAA1024L Kmt5c Krt34 Ldoc1 Lgals2 Lin28b Lin9 LOC728392 Lrrc58 Ly96 Maged2 Magel2 Mapt Marco Mbd6 Mboat7 Mesd Mknk1 Mmrn1 Morn1 Mpo
Mttp N4bp1 Nags Napepld Ncam1 Ndn Ndrg2 Ndufa12 Nenf Nfkb2 Nipal4 Nit2 Nkain2 Nme3 Nmrk1 Nnat Nova1 Npy2r Nr2c1 Nr5a1 Nrsn2 Nsfl1c Nubpl Nucb2 Oprl1
Ostc Otp Oxt Pam Pcca Pcdh17 Pcsk1 Pcsk1n Pcyox1 Pdia6 Pdxk Pdyn Peg10 Peg3 Pfdn5 Pgrmc1 Phospho2 Pigl Pik3ip1 Pitpnm1 Pkp3 Pla2g1b Plagl1 Pmch Pnma8b
Podxl2 Poldip3 Prmt2 Prpsap2 Qrfp Rab27b Ralb Rbm27 Rbm4 Rcn1 Rcn2 Rfx4 Rhbdd2 Rimklb Ring1 Ripk3 Rpl35a Rpl3l Rpl8 Rpn2 Rps12 Rps15 Rps25 Rps26 Rps27a
Rtl5 Rwdd2a Rxfp3 S100a13 Samsn1 Scarb2 Scg2 Sdc2 Selp Sema4g Sh3kbp1 Shd Slc12a4 Slc1a4 Slc25a15 Slc6a11 Slc9a6 Sod1 Spcs2 Spint2 Spon2 Ssh1 Ssr1 Ssr4 Stard3nl
Stard6 Stat5b Stk31 Stx16 Sypl2 Tac2 Tacr3 Tent5a Tfcp2 Timp2 Tkt Tlr9 Tmbim6 Tmed10 Tmed4 Tmem176a Tmem176b Tmem183a Tmx1 Tmx4 Tnrc6a Tox4 Trh Trhr Tro
Ttll8 Tubg2 Txndc5 Ube2q2 Ubl5 Ucp1 UGT1A4 Usp11 Vat1 Vat1l Vps11 Vsig8 Wdr6 Wee2 Wfdc5 Wsb1 Xpc Zbtb5 Zcchc12 Zdbf2 Zdhhc20 Zfr Zhx1 Zmym5 ZNF483
ZNF519

Down-regulated or lower (300):
Ccdc13, H3c8, Ppm1h, Gab3, Cep72, Styxl2, Isg20l2, Irf4, Cdc42bpg, Dpy19l4, Cops9, Slc7a6os, Lbr, Krt82, Cflar, Ppargc1b, Trp53inp2, Paqr9, Rc3h1, Zkscan3, Srsf11, Acox3, Kif1c, Ube3b, Epha2,
Tfdp2, Lrrc52, Ahdc1, Ubtd2, Spz1, Slc37a4, Clec16a, Ddx49, Pcdhac2, Ttll6, Lpar3, Khdc4, Mex3c, Pcgf3, Cfl2, Cblb, Ccdc126, Kcns2, Mxd1, Crybg3, Tbxa2r, Vps36, Gxylt2, Podn, Il1rapl2,
Pacsin3, Far2, Gimap1-gimap5, Mysm1, C17ORF97, Prcp, Soat1, Lrriq3, Zar1, Asb11, Pdcd10, Shox2, Nfatc4, Kcnk6, Rad52, C10ORF128, Bnip1, Bzw2, Nol10, Ascc1, Ppp1r3d, Zfp212, Fhit, Fut2, Or51d1,
S100a3, Camk1d, Pkn3, Gramd2a, Sctr, Irak4, Gfod1, Slc38a9, Adcy10, Sh2d4a, Tsen54, Gatad2a, Sucnr1, Tns4, Rft1, Tpcn1, Pigb, Nedd1, Ccna1, Klf12, Kctd17, Fbxo24, Tmem132c, Chst15, Dppa2,
Nudt22, KIAA0196, A4gnt, Aifm1, Rabep1, C12ORF5, Dpp3, Coq6, Pno1, Cyp2r1, Bdkrb2, Tmed5, Prkag1, Pkd1l3, C1ORF64, Ephx4, Prkd2, Ncapd3, Hoxc4, Mylpf, Efhc1, Atad2, Nploc4, Ptpre, Cep295,
C9ORF173, Vsig10, Hif1an, Supv3l1, Stk10, Padi1, Cklf, Fxyd3, Mc1r, Abca6, Otc, Hyal2, Actr6, Slain2, Snx31, Polr2g, LOC101928991, Fbxl15, Acat2, Pcdhga4, Supt7l, Eef1akmt2, Hkdc1, Ankrd12, Pop5,
SLC35E2B, Dusp12, Prrg2, Irx4, Krt35, Kpna2, Abhd6, Eif1ad, Spry3, Mecr, Pigo, Adgra2, Hes2, Ndufaf4, Mfap3l, Crtam, Pus7l, Or52i2, Pgbd1, Tlk2, Cstf1, Stt3b, Mfrp, Nudt6, Nup210l,
C11ORF86, Tspyl5, Cyp2u1, Gtsf1l, Tmem135, Aloxe3, Helq, Pex26, Fbxo27, Star, Taf3, Trim16, Alg1, Foxk1, Fam171a2, Ubqln3, Fam72a, Slc38a5, Pih1d1, Pex10, Gnal, Il36g, Coq8a, Capn1, Prps2,
Ints6, Lats2, ZNF780B, C3, Ttll10, Acbd5, Nlrp4e, Hk3, Lrch4, Vwa3b, Rnaseh1, Poll, Kif9, Arhgap42, Plekhg5, Cldn14, Scin, Slc38a12, Zmym1, Lsm14b, Ube2g1, Bmpr1b, Sgms2, Etfb, Saxo2,
Trim33, Wrn, Tgm4, Ttc9, Col4a6, Tada1, Zfp513, Ptcd3, Tcf12, Osm, Man1c1, Mtrf1l, Lsr, Selenoi, Pan2, Coq9, Dhx38, Patj, Mix23, Gmppb, Rbpj, Otop1, Harbi1, Gab2, Trim10,
Glt1d1, Vamp5, ZNF384, Rnf182, Pcdha6, C9ORF3, Yeats4, Gpr18, Umodl1, Ampd1, Wdr44, Dhx16, Zfp296, C1ORF112, Csgalnact2, Cox11, Dek, Unc50, KIAA2018, Ints5, Slc5a6, Cfp, Zfp354c, Man2a1, St3gal6,
Lrrtm3, Taf5l, Lrp4, Snx17, Myf5, Polrmt, Hps4, Gpkow, Krt79, Fbxw7, Mllt10, C16ORF46, Kcnmb2, Pabir2, Ift46, Snip1, Tmed6, Zfp770, Mtnr1b, Zscan30, Abraxas1, Skp2, ZNF438, Dlgap3, Mapk14
